GO term: positive regulation of free ubiquitin chain polymerization
Species: Sus scrofa
Database: Gene Ontology annotations
Description: Any process that activates or increases the frequency, rate or extent of free ubiquitin chain polymerization.
Identifier: GO:1904544
Synonyms: up regulation of free ubiquitin chain polymerization; up-regulation of free ubiquitin chain polymerization; upregulation of free ubiquitin chain polymerization
Parent terms: is a positive regulation of protein polymerization; is a regulation of free ubiquitin chain polymerization
Regulates: positively regulates free ubiquitin chain polymerization
Aspect: biological process
Evidence codes: IEA electronic annotation

Genes annotated directly (1):
- AMBRA1 (autophagy and beclin 1 regulator 1): involved in, IEA
